Organism: Rattus norvegicus
Source: miEAA, miRWalk Pathways mature

microRNAs (7):
rno-miR-132-3p, rno-miR-338-3p, rno-miR-290, rno-miR-328a-3p, rno-miR-1-3p, rno-miR-499-5p, rno-miR-133a-3p

microRNA set: rno05010 Alzheimers disease
